# HOXD8 (homeobox D8)

Organism: Homo sapiens
Source: ChEA3 tissue library, colon
Content: genes co-expressed with the factor in samples of this tissue

Co-expressed genes (300):
FABP4, HOXD3, LDB2, KIF17, LEPR, LAMB2, PDE2A, CASTOR1, KANK3, ZNF833P, EGFL7, NID1, EXOC6, RP11-15K19.2, TCF7L1, THSD1, COX7A1, MYL2, CAVIN2, RPS6KA2, WWTR1, TIE1, TGFBR2, GALNT18, TCEA2,
PCDH12, ECSCR, CNN3, FGD5, CD81, ANGPT2, MAP7D1, RADIL, RHOJ, AFAP1L1, SASH1, USP48, ZNF521, GRB10, CCM2L, PLXND1, INMT-MINDY4, CTD-2026G22.1, RBAK-RBAKDN, GPRC5B, PCGF2, TEK, PODXL, KDR, MSANTD3-TMEFF1,
SMIM43, TSPAN18, AC002985.3, CTSF, FLT4, ERG, DRC11, RAPGEF4, USP13, PPP1R3F, MARK4, NRN1, COL4A2, ESM1, MYCT1, SLN, CIDEA, ANO2, TBX1, HOXD9, VWFP1, PKIG, TM4SF18, RP11-40G16.1, LAYN,
FBXL7, PEAR1, GNG11, HYAL2, ANGPTL5, RP11-497J7.2, GKAP1, HOXD4, YBX3, PNLIPRP3, IRX6, GIPC3, EHD2, CASP12, SEPTIN5, SFTPD, RALBP1, CCDC178, RP11-169K16.8, PLS3, CDC27P2, PTPRA, TMEM255B, PIEZO2, NRP2,
CDH5, EFEMP1, ABCA4, BMP6, P4HA3, EVC2, F8, ELAPOR2, PECAM1, EPAS1, ITGB3, DRC1, FZD4, NRBP1, AC112198.1, PSD, CHURC1-FNTB, VAT1, RP3-369A17.6, SEMA3G, HCRTR1, TMEM235, KIF3C, NYAP1, PCDHGC3,
ABCA3, KLHL4, RAB3IL1, DIPK2B, RAP1A, CASQ1, DHX40P1, ASIP, TDRD10, SNED1, IL6ST, ROBO4, OLFM3, TNNT3, CALCRL, LRRC70, SELENON, COL4A1, SLC5A7, MAP4K4, MYH10, SPHK1, RELN, RASIP1, SCN4A,
MARCHF10, BMX, GALNT15, VWF, CD34, PTPRM, RPL13AP5, RPGR, SLC30A3, CES1P1, AP2M1, LIX1L, THPO, TRIM63, CHST10, ALDH1A1, ZDHHC1, GLRB, CETP, FXYD6-FXYD2, AC255361.1, DOCK9, CDH13, DNAJB4, MMRN1,
ATOH8, AC009336.19, HSPG2, LIMCH1, CTD-2616J11.11, NUAK1, HIP1, TTLL1, ITGB1, HTRA1, GARIN1B, NTN4, CRIM1, MAP7D3, CCDC102A, RASGEF1C, HFM1, VPS37D, PRCP, RASGRF2, C8orf58, DNAJC6, L3MBTL3, CDK2AP1, C7,
N4BP3, PLSCR4, KIF7, CNTNAP1, TNFAIP1, LAMA4, RP11-343C2.11, TCF4, ARHGEF17, CTD-2510F5.6, VIT, CD5L, PPP1R14A, ADCY4, EPHB4, VIM, GJA1, ZNF362, NDRG4, SHE, CCN1, CATSPER3, CSGALNACT1, WASF1, EXT2,
ATF6, MYL6, HECW2, CYP26C1, TMEM43, TOR1AIP1, FAM43A, CCDC74A, PREX2, TAL1, CDK2AP2P2, AQP7P2, KCTD12, BCL6B, SHROOM4, AQP7P3, SLC9B2, SMCO3, SUMO1P4, ARHGEF15, TIMP3, FAM229B, FAR2P2, UAP1L1, PCDHGB7,
ART5, SUFU, GID4, PDGFB, ZFP1, CYB5R3, ZNF618, PDPN, RALYL, RP11-599J14.2, ABCB10P4, TEAD2, ADGRL4, LAMP3, A4GALT, DOCK4, MAP3K3, QKI, LRRC32, SNTA1, GYPA, CTD-2319I12.10, CLEC14A, BMPR2, FNDC4,
LDLRAD3, ARMCX2, DRP2, DOCK6, SHANK3, S100A6, KLHDC1, PLEKHA3P1, FGFR1, EXOC3L1, SLC2A12, NTAN1, ARHGAP31, CIMAP1D, ARHGEF25, HMGN2P3, ZMAT2, HNRNPUP1, ABLIM3, QRFPR, ART4, PHTF1, ADGRF5, ZDHHC14, HOMER3
